# Prader-Willi syndrome

Organism: Homo sapiens
Source: Enrichr library Rare Diseases AutoRIF ARCHS4 Predictions
Set type: genes associated with a disease
Resource: https://amp.pharm.mssm.edu/geneshot/

Genes (200):
PACSIN1, DIRAS1, RAB3A, SEPTIN3, GAS7, CLSTN3, SLC1A2, KCNJ9, PEX5L, SYP, DCTN1, STX1B, MAPT, MTURN, CHN1, SRCIN1, IQSEC3, ABCA2, KIF3C, SCAMP5, KCNA2, OLFM1, KIF1A, CABP1, ATP9A,
GRIN1, UNC13A, KCNQ2, MGAT5B, ATP6V0A1, FAIM2, FAM168A, TMOD2, RAP1GAP, CTIF, CELF3, HECTD4, MCF2L, SLC12A5, CAMK2N1, ARHGEF25, CALM3, KIF5A, NDRG4, RBFOX1, ARNT2, STMN3, STXBP1, MAP3K10, ENO2,
PPP2R2C, SCN2B, KCNH3, ATP2B2, SV2B, APBA1, GABRD, CALY, DOCK3, SNCB, THRA, MTCL2, TSPAN7, CHD5, SPTBN4, SLC22A17, VSNL1, SNPH, MAPRE3, GNAO1, PDZD4, NRGN, DLGAP1, RAB6B, BRSK2,
AGAP2, TEF, KCNC1, SLC8A2, DNAJB2, GALNT17, BRSK1, FAM163B, PNMA8B, SEPTIN5, BSN, AK5, PRKAR1B, SYT1, VAMP2, KCNJ4, PHYHIP, ATP1A3, PCDHGC5, PSD, NCS1, ADGRL1, HCN2, PNMA8A, SEPTIN4,
RAPGEF4, APBB1, DNAJC6, EPB41L1, PKD1, MAP4, YWHAG, PTPN5, APLP1, RUSC2, NGEF, CASKIN1, RASGRF1, RUNDC3A, CHRM1, JPH3, B3GAT1, FAM131B, SNAP25, PI4KA, CA11, PIANP, TMEM59L, NYAP1, SLC6A17,
PCSK1N, DLGAP3, MAP1A, PRRT2, ATN1, DNM1, NPTXR, SYT11, NAPB, ASPNAT, CAMK2A, TUBB4A, FBXL16, KIF1B, SEZ6L2, RPH3A, TMEM151B, MAPK8IP2, SYN2, SPTAN1, RIMS3, ADAM11, PRKCE, DLG4, SV2A,
ADGRB2, KLC2, CAMK2B, TMEM151A, HPCAL4, SLC25A23, ATP2B3, LYNX1, KCNT1, SLC17A7, SYN1, LGI3, TPPP, NFASC, PPFIA3, SULT4A1, CPLX2, UNC5A, STX1A, HPCA, MEGF8, LONRF2, KLC1, GRIN2A, CADM3,
PREPL, TOM1L2, RP5-1187M17.10, SYNGR1, CNTNAP1, NDRG2, PAQR6, CLIP3, NCDN, KIAA0513, GABBR1, TMEM179, GDI1, NDFIP1, CPLX1, MAPK8IP1, SNAP91, NRXN2, DIRAS2, PHF24, PIP5K1C, CDK5R2, SYT7, LMTK3, CEND1
